regulation of cilium assembly
Homo sapiens, Gene Ontology annotations

Any process that modulates the frequency, rate or extent of cilium assembly.

Identifier: GO:1902017
Synonyms: regulation of ciliogenesis
Parent terms: is a regulation of plasma membrane bounded cell projection assembly; is a regulation of organelle assembly
Regulates: regulates cilium assembly
Child terms with annotated genes: positive regulation of cilium assembly (30); negative regulation of cilium assembly (26); regulation of non-motile cilium assembly (6); regulation of motile cilium assembly (5)
Aspect: biological process
Evidence codes: IBA biological aspect of ancestor; IDA direct assay; IEA electronic annotation; IMP mutant phenotype; ISS sequence or structural similarity; NAS non-traceable author statement

Genes annotated directly (23):
- CYLD (CYLD lysine 63 deubiquitinase): involved in, ISS
- SDCCAG8 (SHH signaling and ciliogenesis regulator SDCCAG8): involved in, IMP PMID:27224062; IEA
- MCIDAS (multiciliate differentiation and DNA synthesis associated cell cycle protein): involved in, IMP PMID:25048963
- DYNC2LI1 (dynein cytoplasmic 2 light intermediate chain 1): involved in, IMP PMID:26077881
- CDKL1 (cyclin dependent kinase like 1): involved in, ISS
- SYNE1 (spectrin repeat containing nuclear envelope protein 1): involved in, IBA
- IFT140 (intraflagellar transport 140): involved in, IMP PMID:22503633
- RAB11B (RAB11B, member RAS oncogene family): involved in, IMP PMID:36052645; IEA
- ARF4 (ARF GTPase 4): involved in, IDA PMID:25673879; IDA PMID:26258637
- MAPK15 (mitogen-activated protein kinase 15): involved in, IMP PMID:29021280; ISS; IEA
- RAB11A (RAB11A, member RAS oncogene family): involved in, IDA PMID:31204173; IMP PMID:36052645; IEA
- WDPCP (WD repeat containing planar cell polarity effector): involved in, NAS PMID:27158779
- SYNE2 (spectrin repeat containing nuclear envelope protein 2): involved in, IBA
- RAB11FIP3 (RAB11 family interacting protein 3): involved in, IDA PMID:26258637; IMP PMID:31204173
- CNTROB (centrobin, centriole duplication and spindle assembly protein): involved in, IEA
- ADAMTS16 (ADAM metallopeptidase with thrombospondin type 1 motif 16): involved in, IEA
- DYNLT2B (dynein light chain Tctex-type 2B): involved in, IMP PMID:25205765
- INTU (inturned planar cell polarity protein): involved in, NAS PMID:27158779
- CDKL5 (cyclin dependent kinase like 5): involved in, IMP PMID:29420175
- RABEP2 (rabaptin, RAB GTPase binding effector protein 2): involved in, IMP PMID:27224062
- DCDC2 (doublecortin domain containing 2): involved in, IMP PMID:25601850; IBA
- FUZ (fuzzy planar cell polarity protein): involved in, NAS PMID:27158779
- ODF2 (outer dense fiber of sperm tails 2): involved in, IMP PMID:17646400; IBA

Genes annotated directly: involved in, ISS; IEA (5):
- ODAD3 (outer dynein arm docking complex subunit 3)
- IFT88 (intraflagellar transport 88)
- ATG3 (autophagy related 3)
- ATG5 (autophagy related 5)
- IFT20 (intraflagellar transport 20)

Shown not to apply (25):
- TBC1D10B (TBC1 domain family member 10B): involved in, IMP PMID:17646400
- TBC1D15 (TBC1 domain family member 15): involved in, IMP PMID:17646400
- TBC1D14 (TBC1 domain family member 14): involved in, IMP PMID:17646400
- RABGAP1 (RAB GTPase activating protein 1): involved in, IMP PMID:17646400
- TBC1D9B (TBC1 domain family member 9B): involved in, IMP PMID:17646400
- USP6NL (USP6 N-terminal like): involved in, IMP PMID:17646400
- SGSM3 (small G protein signaling modulator 3): involved in, IMP PMID:17646400
- TBC1D17 (TBC1 domain family member 17): involved in, IMP PMID:17646400
- TBC1D21 (TBC1 domain family member 21): involved in, IMP PMID:17646400
- TBC1D10A (TBC1 domain family member 10A): involved in, IMP PMID:17646400
- TBC1D22A (TBC1 domain family member 22A): involved in, IMP PMID:17646400
- TBC1D20 (TBC1 domain family member 20): involved in, IMP PMID:17646400
- TBC1D10C (TBC1 domain family member 10C): involved in, IMP PMID:17646400
- TBC1D8 (TBC1 domain family member 8): involved in, IMP PMID:17646400
- TBC1D19 (TBC1 domain family member 19): involved in, IMP PMID:17646400
- TBC1D16 (TBC1 domain family member 16): involved in, IMP PMID:17646400
- TBC1D2B (TBC1 domain family member 2B): involved in, IMP PMID:17646400
- TBC1D22B (TBC1 domain family member 22B): involved in, IMP PMID:17646400
- TBC1D13 (TBC1 domain family member 13): involved in, IMP PMID:17646400
- TBC1D2 (TBC1 domain family member 2): involved in, IMP PMID:17646400
- EVI5 (ecotropic viral integration site 5): involved in, IMP PMID:17646400
- TBC1D1 (TBC1 domain family member 1): involved in, IMP PMID:17646400
- TBC1D5 (TBC1 domain family member 5): involved in, IMP PMID:17646400
- TBC1D24 (TBC1 domain family member 24): involved in, IMP PMID:17646400
- TBC1D3 (TBC1 domain family member 3): involved in, IMP PMID:17646400

Complexes and other annotated entities (1):
- CPLANE complex: involved in, NAS PMID:27158779

Further genes annotated to more specific terms (52):
AKT1, ARHGAP35, BBS4, CCDC88A, CCP110, CDK10, CEP120, CEP128, CEP135, CEP97, CROCC, CUL3, ENTR1, EVI5L, GDI2, GSK3B, HAP1, HTT, KATNIP, KCTD10, KCTD17, KIF24, LIMA1, LIMK2, LPAR1,
LRRK2, LUZP1, MAP4, MARCHF7, MARK4, MNS1, MPHOSPH9, ODF2L, PPP1R35, RAB10, RAB29, RABL3, RBX1, SAXO1, SEPTIN7, SEPTIN9, TAPT1, TBC1D30, TBC1D7, TCHP, TESK1, TMEM216, TRIM32, WDR44, WRAP73,
YAP1, ZMYND10
